Organism: Homo sapiens
Source: Enrichr library Rummagene transcription factors
Set type: gene sets mined from supplementary tables of open-access papers
Resource: https://rummagene.com/

Genes (16):
- SMARCA4 (SWI/SNF related BAF chromatin remodeling complex subunit ATPase 4)
- SMARCB1 (SWI/SNF related BAF chromatin remodeling complex subunit B1)
- SMO (smoothened, frizzled class receptor)
- SRC (SRC proto-oncogene, non-receptor tyrosine kinase)
- STK11 (serine/threonine kinase 11)
- SYK (spleen associated tyrosine kinase)
- TET2 (tet methylcytosine dioxygenase 2)
- TMPRSS2 (transmembrane serine protease 2)
- TOP2A (DNA topoisomerase II alpha)
- TP53 (tumor protein p53)
- TSC1 (TSC complex subunit 1)
- TSC2 (TSC complex subunit 2)
- VHL (von Hippel-Lindau tumor suppressor)
- WT1 (WT1 transcription factor)
- XPO1 (exportin 1)
- ZNRF3 (zinc and ring finger 3)

Gene list: PMC7054255-41416 2019 713 MOESM1 ESM.docx-0-SMAD4 SMAD4
Study: PMC7054255
